# Hyperuricemia

Organism: Homo sapiens
Source: Harmonizome dataset DISEASES Experimental Gene-Disease Association Evidence Scores 2025
Set type: disease
Association: gene-disease associations by integrating evidence from experimental studies
Measurement: genetic association by data aggregation from genome-wide association and other genetic association studies

An acquired metabolic disease that has_material_basis_in an abnormally high level of uric acid in the blood. (Human Disease Ontology, DOID_1920)

Genes (9):
MAPKAPK5, ACAD10, ALDH2, WDR1, SLC2A9, CNTN5, ABCG2, PKD2, SPP1
